microRNA: mmu-miR-133a-5p
Species: Mus musculus
Database: DIANA-TarBase v9

Targets supported by HITS-CLIP (214):
4921524J17Rik, Abr, Acad11, Acsl3, Acsl4, Actr2, Acvr2b, Aff1, Alg6, Amer1, Anapc1, Ankrd17, Ankrd46, Arf3, Arfgef2, Arid2, Arpp19, Atad2b, Atf6, Atg3, Atp1a2, Atp1b3, Atp5f1a, Atp5f1c, Atrx,
Avl9, Birc6, Bltp1, Bmi1, Cdc5l, Cdon, Chd1, Chd9, Ckap5, Col3a1, Coro1b, Cox11, Cpsf3, Cpsf7, Cul2, Cxcl12, Dctn4, Dcun1d2, Ddb1, Ddx3x, Ddx3y, Ddx5, Dst, Dstyk, Dvl3,
Ecpas, Ehmt1, Emc7, Epc2, Epg5, Erbin, Fam98b, Fbrs, Fech, Flnc, Foxj3, Fryl, Fubp1, Gas1, Glce, Gpr107, Gtf3c1, Hectd1, Hmg20a, Igf1r, Ints8, Itsn2, Jmjd1c, Kat6a, Kcnb1,
Kctd5, Kdm2a, Kdm5a, Kidins220, Klhl40, Kmt2e, Kmt5b, Lcorl, Lmod2, Lpcat3, Luzp1, Man1b1, Mat2a, Mbnl1, Mbnl2, Mbtd1, Mcu, Med1, Mef2d, Mideas, Mmp14, Mmp19, Myo5a, Myo9b, Ncbp3,
Nfat5, Nipbl, Nnt, Notch2, Nsd3, Nsmce2, Nup160, Oaz2, Ogdh, Ogn, Ola1, Osbpl2, Otud4, P4hb, Pbx1, Pbx3, Pdlim5, Phf2, Phip, Pi4ka, Pias1, Pik3cb, Pkd1, Plcb4, Pnisr,
Pnn, Polr2a, Ppp1r3a, Ppp6r3, Prr33, Prrc2b, Prrc2c, Ptpn4, Pum3, Ralbp1, Ralgapb, Rangap1, Rb1, Rbbp4, Rbm24, Rbm27, Rbm5, Retreg3, Rgs16, Rictor, Rnf213, Rraga, Rtf1, Rtn4, Runx1t1,
Sbf2, Sdc2, Sel1l, Senp7, Septin9, Setd2, Sgcb, Sgk1, Sh2b3, Slc25a51, Slc26a2, Slc71a2, Smarca2, Smarca5, Smarcc1, Smcr8, Smim30, Snx27, Son, Strip2, Tbpl1, Tceal8, Tcerg1, Tcf12, Tcf4,
Tead1, Tlk1, Tm9sf1, Tm9sf2, Tm9sf4, Tmem209, Tmem43, Tmx4, Tnrc6a, Tnrc6c, Tpm4, Tra2b, Ttc39b, Ttn, Ubap1, Ubqln1, Ubr3, Ubr5, Ubxn7, Uhrf2, Usp34, Usp47, Vcan, Vdac1, Vdac2,
Vezf1, Vps35, Wars1, Xrn2, Yipf5, Ythdf3, Zbtb1, Zbtb20, Zeb1, Zfhx3, Zfp280d, Zfp292, Zfp955b, Zmynd11
